# omeprazole

Organism: Homo sapiens
Source: DrugCentral

Targets (11):
- ATP4A (ATPase H+/K+ transporting subunit alpha): inhibitor; mechanism of action; pIC50 5.7; transporter
- ENGASE (endo-beta-N-acetylglucosaminidase): pIC50 4.6; enzyme
- ABCB1 (ATP binding cassette subfamily B member 1): pIC50 4.051; transporter
- GSTO1 (glutathione S-transferase omega 1): pIC50 5.34; unclassified
- CYP3A4 (cytochrome P450 family 3 subfamily A member 4): pKm 4.31; enzyme
- DDAH1 (dimethylarginine dimethylaminohydrolase 1): pIC50 4.7; enzyme
- CYP1A2 (cytochrome P450 family 1 subfamily A member 2): pIC50 4.74; enzyme
- ATP4B (ATPase H+/K+ transporting subunit beta): inhibitor; mechanism of action; pIC50 5.7; transporter
- CYP2C9 (cytochrome P450 family 2 subfamily C member 9): pKi 4.347; enzyme
- CYP2C19 (cytochrome P450 family 2 subfamily C member 19): pKi 5.301; enzyme
- FASN (fatty acid synthase): pKi 5.47; enzyme
